Organism: Drosophila melanogaster
Source: Alliance of Genome Resources disease annotations
Evidence codes: IEA electronic annotation

Associated genes (5):
- aop (anterior open): implicated via orthology, IEA based on ETV6 (Hsa)
- GstT1 (Glutathione S transferase T1): implicated via orthology, IEA based on GSTT1 (Hsa)
- GstT2 (Glutathione S transferase T2): implicated via orthology, IEA based on GSTT1 (Hsa)
- GstT3 (Glutathione S transferase T3): implicated via orthology, IEA based on GSTT1 (Hsa)
- GstT4 (Glutathione S transferase T4): implicated via orthology, IEA based on GSTT1 (Hsa)

Further genes annotated to more specific terms (144):
Hex-C, His1:CG33813, Cbl, His1:CG33843, RpL11, CG31294, His1:CG33861, Cyp9b2, RpL10, Cyp6g2, spok, Myb, HDAC1, His1:CG33837, CG7560, CG34274, Nup98-96, Jheh3, Bhmt, Cyp6a17, zfh1, Cyp6d2, Tes, Ras85D, spo,
Cyp303a1, His1:CG33801, gpp, Cyp6a14, Xpd, Pten, CG3556, su(r), Cyp6a9, Cyp6v1, Mdr65, Cyp18a1, His1:CG33846, tbrd-1, Ts, CG10863, CG34297, XRCC1, His1:CG33816, CG7786, knk, His1:CG33828, CG9436, Kdm3, CycD,
His1:CG33804, CG14882, kon, HDAC4, Jheh1, RhoGAP1A, His1:CG33855, His1:CG33858, Cyp6a8, phtm, His1:CG33834, trx, sens-2, MRP, CG34355, nej, CG8891, fs(1)h, vis, Mdr50, Cyp6a19, His1:CG31617, Nup214, RpS15, His1:CG33840,
Cyp6a18, E(z), Ak3, Gbeta13F, His1:CG33852, CG10621, Btk, Cyp6a16, nbs, C15, His1:CG33807, Cyp6a23, HLH3B, CG10226, p53, Abl, RpL5, sv, His1:CG33819, Cyp305a1, His1:CG33864, His1:CG33810, His1:CG33849, SmE, His1:CG33831,
Cph, Dhfr, CG6980, Hex-t2, Hex-A, Utx, CG9095, Cyp9f2, Cyp9c1, ARY, Tg, Cont, Mdr49, Galphas, Stat92E, hop, His1:CG33822, Ror, Myc, Cyp9h1, Cyp6d4, Tsr1, N, achi, Cyp6a20,
Pgi, hth, FoxP, Cyp9f3, Ercc1, Cyp6a13, Kdm2, Pvr, CG10283, Cyp6g1, TM9SF2, His1:CG33825, Jheh2, Cyp9b1, Cyp6w1, Gpxl, Nos, CTCF, Nop60B

Disease: lymphoid leukemia
A leukemia that has material basis in a B-cell or T-cell lineage involving primarily the bone marrow and the peripheral blood.
Identifier: DOID:1037
Synonyms: lymphoblastic leukaemia; lymphocytic leukaemia; lymphocytic leukemia; lymphocytic leukemias; lymphoid leukemias
Parent terms: is a lymphoma; is a leukemia
Child terms with annotated genes: aggressive NK-cell leukemia (2); prolymphocytic leukemia (1); chronic lymphocytic leukemia (7); acute leukemia (144)
